ADGRF4 IDG GPCR ARCHS4 coexpression
Homo sapiens, Enrichr library ARCHS4 IDG Coexp

Set type: genes whose expression correlates most with the named gene across public RNA-seq samples
Resource: http://amp.pharm.mssm.edu/archs4

Genes (299):
A2ML1, AADACL2, ABCA12, ADAM15, AHNAK2, AJUBA, ALDH3B2, ALOXE3, ALS2CL, AMIGO2, AMOTL1, ANXA8, ANXA8L1, AQP3, AREG, ARHGEF34P, ARHGEF37, ARSI, ARTN, ASPRV1, B3GNT3, BCAR3, BMAL2, BNC1, BNIPL,
C1orf116, C22orf23, C6orf132, CALML3, CALML5, CAPN1, CAPNS2, CARD18, CASP14, CAST, CAV2, CBLC, CD109, CD9, CDC42BPG, CDH1, CDH3, CDKN2B, CDSN, CERS3, CH507-42P11.8, CLCA2, CLDN1, CLTB, CNOT12,
COL17A1, COL7A1, CPA4, CRYBG2, CST6, CSTA, CTC-518B2.8, CTNND1, CWH43, CYB5R1, DMKN, DSC1, DSC2, DSC3, DSG1, DSG2, DSG3, DSP, DUOXA1, DUSP14, DUSP7, EFNB1, EHF, EIF4A1, ELMO3,
ELOVL1, EMP1, ENDOU, EPGN, EPHA2, EPN3, EPPK1, EPS8L1, EPS8L2, ERVV-2, ESRP1, ESRP2, EVPL, EVPLL, F11R, F3, FAM25A, FAM25BP, FAM25G, FAT2, FERMT1, FGFBP1, FLG2, FLNB, FOXN1,
FSTL3, FXYD3, FZD6, GALNT3, GIPC1, GJB2, GJB3, GJB4, GJB5, GJB6, GLTP, GRHL1, GRHL2, GRHL3, HAS3, HEPHL1, HR, IFFO2, IGFL1, IGFL3, IGSF3, IL20RB, IL36RN, IRF6, ITGA2,
ITGA3, ITGA6, ITGB4, ITGB6, ITPKC, ITPR3, IVL, JAG2, JUP, KCNK7, KCTD11, KLF5, KLK10, KLK5, KLK7, KLK8, KPLCE, KPRP, KRT1, KRT10, KRT14, KRT16, KRT16P3, KRT16P6, KRT17,
KRT17P2, KRT19, KRT2, KRT23, KRT5, KRT6A, KRT6B, KRT6C, KRT7, KRT75, KRT77, KRT80, KRTDAP, LAD1, LAMA3, LAMB3, LAMC2, LCE1B, LCE1C, LCE2B, LCE2C, LCE2D, LCE3D, LCE3E, LCE6A,
LGALS7, LGALS7B, LIMA1, LIPK, LIPM, LORICRIN, LSR, LY6D, LY6G6C, LYPD3, MAB21L4, MAL2, MET, MICALL1, MMP10, MPZL2, MST1R, MYO1B, MYO1E, MYO5B, MYOF, NCCRP1, NDFIP2, NECTIN1, NECTIN4,
NHSL3, NIBAN2, NIPAL4, NLRP10, OVOL1, PADI1, PERP, PGLYRP3, PGLYRP4, PHLDA3, PKP1, PKP3, PLA2G4F, PLCH2, PLEK2, PLEKHN1, PNLIPRP3, POF1B, PPL, PPP1R13L, PROM2, PRSS22, PRSS8, PTGES, PTGFRN,
PTHLH, PTPRK, RAB25, RAB38, RAD23B, RAET1G, RAET1L, RARG, RHOD, RHOV, RIPK4, RNASE7, RNF39, RPTN, S100A10, S100A11, S100A14, S100A16, SACK1B, SACK1C, SACK1G, SACK1H, SBSN, SCEL, SDC1,
SDC4, SDR16C5, SDR9C7, SEC14L2, SEMA3C, SEMA3F, SERINC2, SERPINA12, SERPINB12, SERPINB13, SERPINB5, SFN, SH3RF2, SLC10A6, SLC39A2, SLK, SLURP1, SPINK5, SPINT1, SPRR1A, SPRR1B, SPRR2D, SSH3, SULT2B1, TACSTD2,
TAX1BP3, TFAP2A, TGFA, TGM1, TINAGL1, TINCR, TMBIM1, TMEM40, TMEM79, TMOD3, TMPRSS11F, TNFRSF12A, TNFRSF21, TNS4, TP63, TRIM16, TRIM29, TUFT1, UPK1B, VGLL1, WFDC5, XKRX, ZNF185, ZNF750
